Organism: Mus musculus
Source: miEAA, miRPathDB GO Biological process mature

microRNAs (1):
- mmu-miR-16-5p

microRNA set: positive regulation of inositol 145-trisphosphate-sensitive calcium-release channel activity
